Enterococcus casseliflavus EC10: curated Gene Ontology annotations
Source: UniProt-GOA
Evidence codes: ISS sequence or structural similarity

magnesium ion binding (molecular function, GO:0000287)
- ECAG_02205 (D-galactonate dehydratase family member ECAG_02205): enables, ISS
